Disease: INTELLECTUAL DEVELOPMENTAL DISORDER AND RETINITIS PIGMENTOSA
Species: Homo sapiens
Database: Rat Genome Database disease ontology annotations
Description: A disease characterized by mild to moderate intellectual disability and typical features of RP.
Identifier: DOID:9001917
Synonyms: IDDRP; SCAPER-RELATED CONDITION; SCAPER-RELATED DISORDERS
Parent terms: is a retinitis pigmentosa; is a intellectual disability; is a syndrome
Evidence codes: IAGP association of genotype and phenotype

Genes annotated directly (1):
- SCAPER (S-phase cyclin A associated protein in the ER): IAGP from ClinVar; IAGP from OMIM; IAGP from ClinVar PMID:25741868; 1 more
